Organism: Homo sapiens
Source: MSigDB 2026.2.Hs, Human Phenotype Ontology

Members (661):
DHDDS, CDK5, SEMA6B, WWOX, MOGS, MMP23B, COQ4, MED13L, FLCN, PRKAG2, D2HGDH, TRAK1, LMNB1, MAP2K2, VARS2, MDH1, MED16, LAMC3, AHR, SV2A, EBP, GNB1, GLS, AIMP2, MT-TL1,
COX16, TIMM50, CNTNAP2, NEU1, PIGP, ZNF148, SMS, STUB1, PRUNE1, DOLK, CLCN6, DRD3, ANKRD11, BRAF, KCNJ11, ABCD1, PEX3, POMGNT1, NACC1, MFN2, ATP7A, ACTL6B, LRRC8C, CACNA1E, AIMP1,
UFSP2, SATB1, SLC12A6, ELFN1, SLC25A10, MARK2, ALS2, KCNT2, RTN2, PSAP, TOP2B, REL, FBXO28, GNAO1, IER3IP1, KPNA3, CACNA1A, SLC13A5, MT-TH, EDNRB, ARHGAP31, PRDM16, GNB5, SPOUT1, KCNA1,
AASS, PPP2R5C, ALDH7A1, ATP10A, FAM177A1, KCNC1, ERCC8, SLC1A4, PDHA1, CHRNA4, CTNND2, PRPH2, PHGDH, CNPY3, NUS1, YME1L1, ASNS, GABRB2, KCNH5, TRAPPC12, NEXMIF, ADGRV1, IQSEC2, ABAT, PIGS,
ALG14, NF1, PEX13, MAPT, LAMA2, GRIN2B, RCC1, FKTN, GLUD1, PDPN, APC2, SNX10, RHOBTB2, RBPJ, CTNNA2, EPG5, EMC1, FARS2, DENND5A, DEAF1, TRAPPC11, NIT1, EIF2S3, DST, PCK1,
OSGEP, EP300, HYCC1, SMC1A, ATP1A2, RERE, PGAP3, PIGV, PIK3CA, ASPA, PRKCZ, GRIN1, CRH, CACNA1H, LETM1, CWC27, XPA, MT-TW, TRPM3, MED17, DNM1, RUSC2, TPRKB, PIGY, SOX10,
SCN1A, ALDH5A1, ZNF526, NTNG1, SLC35A2, YEATS2, PIGQ, TRIT1, RDH11, WASHC5, YRDC, PSAT1, ITPR1, PIGL, ABCC8, EPM2A, LSS, GYS1, PI4KA, SPTAN1, ARSA, SQSTM1, ERCC1, PPFIA3, MSL2,
MYD88, CUX2, LRPPRC, CLCN7, GABRA5, ARX, HSPG2, SYN2, SLC9A6, CDK19, KRAS, UBAP1, PEX19, XPC, LARGE1, CEP85L, CLCN4, POGZ, MCCC1, SLC12A5, MT-TS2, BCS1L, MTHFS, MT-ND1, INPP4A,
GALC, MADD, TRAF3, RNF13, SETBP1, TP53RK, CACNA2D1, PPT1, PTS, ATP1A3, SIK1, HMGCL, KCNMA1, TBCB, MT-ND2, GOLGA2, SLC32A1, KCNA2, HIC1, MAPK10, ATAD1, STXBP1, MT-ND6, ADK, KCNQ2,
GTF3C3, TYROBP, DEPDC5, PRPS1, DNM1L, CARS2, PEX12, TUBGCP2, CDKL5, PIDD1, MT-CYB, ERCC5, SNF8, MYH3, GABBR2, GJC2, TCP1, SCARB2, ARFGEF1, AHSG, NECAP1, GOSR2, MAP2K1, MECP2, IARS2,
GRIA1, EFHC1, MCOLN1, NPRL2, PEX10, GNB2, ALG13, HID1, GUF1, DOCK7, RTTN, SLC2A1, LRRC7, NDP, NBEA, BAIAP2, MED23, CABP4, TUBA4A, SCN8A, KDM6A, RAB3GAP2, DPAGT1, SLC1A2, SPTBN1,
OTUD7A, YWHAG, OTX2, DIAPH3, OSTM1, FKRP, UBAP1L, NUP133, SCN3A, PPFIBP1, CACNB4, PEX6, LONP1, MAP1B, CD274, CHI3L1, PAFAH1B1, LGI1, AAAS, CYFIP2, NUP188, ERMARD, VARS1, RAPGEF2, MT-ND4,
PNPO, SH3TC2, PURA, NOTCH2NLC, SCN9A, RAI1, C1QBP, SLC1A3, CASK, SLC25A46, NEFL, HCFC1, GPAA1, NECTIN1, LARS2, EXOC8, DNM2, KCNC2, UBE4B, SHQ1, PTPN23, CUL3, MYT1L, ALG3, NHLRC1,
ZNHIT3, PACS2, ATXN1, NLGN4X, CNKSR2, ABCA4, KCNQ3, NMNAT1, TREM2, TET3, FXN, DAG1, TBCK, MMADHC, SYNGAP1, ST3GAL5, NEDD4L, OCA2, AKT3, TBK1, DDB2, STRADA, BRAT1, COG3, LAGE3,
NSD2, SLC6A19, AFG2A, CLTRN, COX4I1, ASL, CELF2, GABRG2, MECR, KPTN, GABRA1, ARHGEF9, ATP6V1A, MT-ATP6, ALG2, CERS1, PPP3CA, KCTD7, CLTCL1, GFM1, PDE2A, NDUFS4, DLL4, CBS, BCL11A,
NRAS, DALRD3, NSF, PLCB1, FH, GLYCTK, UCHL1, GAD1, HRAS, CHASERR, NLGN3, DPM1, TMEM106B, MT-ND4L, XPO1, AP2M1, TBC1D2B, ADRA2B, DMXL2, CASZ1, PHF6, FGF13, NDUFA9, PIGT, ERCC4,
GMPPB, FOXP1, ATN1, PLCH1, VCP, VAMP2, GRIN2D, ALG11, TYR, SYNJ1, UGDH, MTHFR, PLAA, RTN4R, KCNAB2, TICAM1, PHACTR1, DNAJC30, PRNP, SCAPER, WDR73, CLCN2, ARHGEF2, AP3B2, CUL4B,
APOL2, ERCC6, ELOVL4, CLN8, RNU2-2, CAPRIN1, RPL10, NARS2, NOTCH3, KCNT1, HCN1, CCDC47, NGLY1, PSEN1, CHMP2B, ADGRG1, SCN2A, JKAMP, OTOF, EEF1A2, ROGDI, CHRNA2, GRIN2A, TRIM8, RELN,
CREBBP, CNGB3, UGGT1, MT-CO2, RAB18, LUZP1, MFSD8, MT-ND5, UNC93B1, CSTB, HIKESHI, AP1S2, MORC2, ADARB1, PIGG, PRRT2, NSRP1, PIGW, POMT1, FGF12, YWHAE, NDUFS2, CYP27A1, PLP1, SUOX,
CPLX1, PRICKLE1, MT-TQ, OPA1, HECW2, ZEB2, TNRC6A, CHD2, UBTF, TFE3, NUP107, UFC1, PIGO, BCKDK, FDXR, CRPPA, PLA2G6, IREB2, RBSN, SKI, TBL1XR1, GRN, SRPX2, PLPBP, PCDH19,
SLC6A17, DPYD, ERCC3, SPG7, SUCLA2, NTRK2, CLTC, TLR3, HNRNPU, SACS, ANTXR1, MICAL1, ATXN10, TIMM8A, AHDC1, CCDC88A, NOTCH1, DDC, AMT, AARS2, GABRD, CAMK2A, PAN2, MTMR2, GFM2,
KCNH1, SZT2, NLRP3, UBE3A, SNIP1, RMRP, DPM2, CPA6, PARS2, SPEN, PGAP2, ABCA5, COL4A2, ERCC2, PEX5, FOXG1, RIPOR2, TBC1D20, DCX, MAF, SAMD12, UBA5, EOGT, CACNA1B, COX6B1,
ST3GAL3, ALDH4A1, POLG, NTNG2, ARFGEF2, MTOR, PCDH12, ANKRD17, CHRNB2, KMT2D, MFF, SYT1, WDR45, OCRL, PEX2, AP3D1, SNRPN, NAXD, KCNB1, ITGB6, MT-TS1, PROM1, KLHL20, PEX16, SLC38A3,
DOCK6, NDUFAF8, TRA2B, TUBB2A, SLC6A1, SPTBN4, PIGA, TCIRG1, NDRG1, B3GALNT2, ATP6V1B2, LIPT2, CTBP1, PI4K2A, MT-CO1, TGFB1, TMEM63B, GABRA2, GRIA4, STARD7, UNC13A, DAOA, POMT2, SETD1B, GRM7,
NPRL3, PEX11B, CAMSAP1, PEX26, MT-TF, GON7, ALG1, ACOX1, SLC25A22, FGFRL1, PNKP, SCN1B, GABRB1, TNFSF11, TTPA, DHPS, ARV1, SLC39A8, GRIA3, MT-CO3, KARS1, CPT1C, ZFHX3, PEX1, WDR4,
SLC44A1, HTR2A, ESAM, PEX14, JRK, MPDU1, ARG1, NAXE, MARCHF6, WDR62, NEUROD2, ATP6V0A1, CACNA1G, SLC33A1, CILK1, STX1B, TBC1D24, AARS1, MT-TL2, UPB1, MGAT2, GCSH, FZR1, CTSA, PRODH,
GABRB3, AFG3L2, CNTN2, PTRH2, RAB3GAP1, ABCB7, GLI2, SPG11, NDC1, MDGA2, HIBCH

Gene list: HP_ABNORMALITY_OF_CENTRAL_NERVOUS_SYSTEM_ELECTROPHYSIOLOGY
Abnormality of central nervous system electrophysiology
Exact source: HP:0030178
